# MP:0002893 ketoaciduria

Organism: Mus musculus
Source: Enrichr library MGI Mammalian Phenotype 2017
Set type: genes associated with a phenotype

Genes (9):
Pcca, Cdk4, Slc25a19, Pcbd1, Neurod1, Bcat2, Klf15, Slc13a2, Gstz1
